GO term: renal interstitial fibroblast development
Species: Rattus norvegicus
Database: Gene Ontology annotations
Description: The process whose specific outcome is the progression of a renal interstitial fibroblast over time, from its formation to the mature structure.
Identifier: GO:0072141
Synonyms: kidney interstitial cell development
Parent terms: is a cell development; part of kidney interstitial fibroblast differentiation
Child terms with annotated genes: metanephric interstitial fibroblast development (1)
Aspect: biological process
Evidence codes: IEA electronic annotation; ISO sequence orthology

Genes annotated directly (1):
- Hes1 (hes family bHLH transcription factor 1): involved in, IEA; ISO

Further genes annotated to more specific terms (1):
- Osr1 (odd-skipped related transcription factor 1)
